RNA-binding protein and cell line: PRPF8 K562 (part 1 of 2)
Species: Homo sapiens
Database: ENCODE eCLIP, as collected in the RBP Gene Set Collection v1.0
Content: genes whose RNA carries reproducible eCLIP peaks of the protein in the named cell line

Bound RNAs (4346):
AAGAB, AAK1, AAMP, AARS2, AARSD1, AASDH, AASDHPPT, ABCA11P, ABCA2, ABCA7, ABCA8, ABCB10, ABCB8, ABCC1, ABCC10, ABCC4, ABCC5, ABCD4, ABCF1, ABCF2, ABCF2-H2BK1, ABCF3, ABCG2, ABHD11, ABHD14A-ACY1,
ABHD16A, ABHD17A, ABHD2, ABHD3, ABITRAM, ABL1, ABT1, ACAA1, ACACA, ACAD11, ACAD8, ACAD9, ACADM, ACADSB, ACADVL, ACAP2, ACAP3, ACBD3, ACBD6, ACCS, ACD, ACIN1, ACLY, ACOT9, ACOX1,
ACP1, ACSL3, ACSM3, ACSS2, ACTB, ACTG1, ACTN1, ACTN4, ACTR1B, ACTR2, ACY1, ADAM10, ADAM15, ADAM17, ADAM9, ADAMTS14, ADAMTSL4, ADAR, ADARB1, ADAT2, ADCK5, ADCY7, ADD1, ADD2, ADGRE2,
ADGRE5, ADGRV1, ADIPOR1, ADPGK, ADRM1, ADSL, ADSS2, AEN, AFDN, AFF1, AFF4, AFG3L1P, AFG3L2, AFTPH, AGAP3, AGAP6, AGFG1, AGFG2, AGK, AGO1, AGO2, AGPAT1, AGPAT2, AGPAT3, AGPAT5,
AGPS, AGRN, AGTRAP, AHCTF1, AHCY, AHCYL1, AHDC1, AHSA2P, AIG1, AIMP1, AIP, AJM1, AK2, AK3, AK6, AKAP1, AKAP11, AKAP8, AKAP8L, AKAP9, AKNAD1, AKR1A1, AKT1, AKT2, ALDH16A1,
ALDH1A2, ALDH2, ALDOC, ALG13, ALG3, ALG6, ALS2, ALYREF, AMBRA1, AMD1, AMDHD2, AMFR, AMHR2, AMMECR1L, AMPD2, ANAPC2, ANAPC4, ANAPC5, ANAPC7, ANGEL2, ANK1, ANK3, ANKFY1, ANKHD1, ANKHD1-EIF4EBP3,
ANKLE2, ANKMY1, ANKMY2, ANKRD11, ANKRD12, ANKRD13A, ANKRD17, ANKRD27, ANKRD28, ANKRD36, ANKRD36C, ANKRD42-DT, ANKRD52, ANKRD9, ANKS1A, ANKS3, ANKZF1, ANLN, ANO9, ANTXR2, ANXA1, ANXA11, ANXA2, ANXA5, ANXA7,
AP1G1, AP1G2, AP1M1, AP2A1, AP2A2, AP2B1, AP2M1, AP3B1, AP3D1, AP3M2, AP3S2, AP4B1, AP5Z1, APAF1, APBA2, APEH, APEX1, API5, APLP2, APMAP, APOLD1, APRT, APTX, AQR, ARAF,
ARAP1, AREL1, ARF1, ARF3, ARF5, ARFGAP1, ARFGAP2, ARFGEF1, ARFGEF2, ARFIP2, ARGLU1, ARHGAP11A, ARHGAP11A-SCG5, ARHGAP12, ARHGAP17, ARHGAP21, ARHGAP22, ARHGAP27P1-BPTFP1-KPNA2P3, ARHGAP33, ARHGAP4, ARHGAP6, ARHGDIA, ARHGEF1, ARHGEF10, ARHGEF11,
ARHGEF12, ARHGEF2, ARHGEF6, ARHGEF7, ARID1A, ARID4B, ARIH1, ARIH2, ARL6IP1, ARL6IP4, ARL8B, ARMC10, ARMC8, ARMH3, ARMH4, ARNT, ARPC1B, ARPC2, ARPC3, ARPC4, ARPC4-TTLL3, ARPIN-AP3S2, ARRDC1, ARRDC1-AS1, ARRDC3,
ARRDC4, ARVCF, ASB3, ASB6, ASCC3, ASH1L, ASH2L, ASIC3, ASIC4, ASL, ASPM, ASPSCR1, ASXL1, ASXL2, ATAD2, ATAD2B, ATAD3A, ATAD3B, ATAD5, ATF2, ATF4, ATF6B, ATF7IP, ATF7IP2, ATG16L1,
ATG16L2, ATG2A, ATG2B, ATG4B, ATG5, ATG7, ATIC, ATL2, ATL3, ATM, ATMIN, ATN1, ATOSB, ATP11A, ATP13A1, ATP13A3, ATP1A1, ATP1B3, ATP2A2, ATP2A3, ATP2C1, ATP5F1A, ATP5F1B, ATP5F1C, ATP5IF1,
ATP5MC1, ATP5MC2, ATP5MC3, ATP5ME, ATP5PB, ATP5PO, ATP6V0A1, ATP6V0B, ATP6V0C, ATP6V0E1, ATP6V1B2, ATP6V1C1, ATP6V1E1, ATP6V1G2-DDX39B, ATP7B, ATP8B2, ATPAF1, ATR, ATRIP, ATRN, ATRX, ATXN2, ATXN2L, ATXN7L3, AUH,
AUP1, AURKA, AURKAIP1, AVL9, AZI2, AZIN1, B2M, B3GALNT2, B3GALT1-AS1, B3GAT3, B4GALNT4, B4GALT2, BAG6, BAHD1, BAIAP2L1, BANF1, BAP1, BAZ1B, BAZ2A, BBS4, BCAP29, BCAT2, BCKDHA, BCKDK, BCL2L11,
BCL2L2-PABPN1, BCLAF1, BCOR, BCORL1, BCR, BCS1L, BDP1, BEX4, BHLHE40, BIRC6, BLM, BLOC1S5-TXNDC5, BLTP2, BLTP3A, BLVRB, BMI1, BMP1, BMP2K, BMS1, BMS1P1, BMS1P4, BMS1P4-AGAP5, BNIP3L, BOLA3-DT, BORA,
BORCS8, BORCS8-MEF2B, BPNT2, BRAT1, BRCA1, BRCC3, BRD2, BRD4, BRD8, BRD9, BRF1, BRIP1, BRIX1, BRMS1, BROX, BRPF1, BRWD1, BRWD1-IT1, BSCL2, BSDC1, BSG, BST2, BTAF1, BTBD2, BTF3,
BTF3L4, BTG3, BTK, BTN2A1, BUB1, BUB3, BUD23, BUD31, BYSL, BZW2, C11orf24, C11orf58, C11orf98, C19orf47, C19orf48P, C19orf81, C1orf159, C1orf174, C1orf35, C1orf52, C1QBP, C1QTNF12, C2, C22orf39, C2CD2L,
C2CD3, C2CD5, C2orf42, C6orf136, C8orf82, C8orf88, CA8, CAB39, CABIN1, CACTIN, CACYBP, CAD, CALCOCO2, CALM1, CALM2, CALM3, CALML4, CALR, CALU, CAMK2G, CAMKK2, CAND1, CAND2, CANX, CAPN1,
CAPN15, CAPN2, CAPN7, CAPRIN1, CAPZA1, CAPZA2, CAPZB, CARD19, CARD9, CARHSP1, CARM1, CARS1, CARS2, CASC3, CASP10, CASP2, CASP9, CASS4, CAT, CBFA2T2, CBFA2T3, CBL, CBS, CBX1, CBX3,
CBX4, CC2D1A, CC2D1B, CCAR1, CCDC102B, CCDC116, CCDC12, CCDC137, CCDC14, CCDC142, CCDC174, CCDC18, CCDC18-AS1, CCDC180, CCDC22, CCDC25, CCDC47, CCDC61, CCDC88A, CCDC88B, CCDC9, CCDC93, CCHCR1, CCM2, CCNA2,
CCNB1, CCNB1IP1, CCND3, CCNDBP1, CCNF, CCNG1, CCNH, CCNL1, CCNL2, CCNT1, CCNT2, CCS, CCT2, CCT3, CCT4, CCT5, CCT6A, CCT6A2P, CCT6A3P, CCT7, CCT8, CD151, CD164, CD37, CD46,
CD47, CD53, CD55, CD58, CD63, CD69, CD81, CDAN1, CDC14A, CDC16, CDC20, CDC23, CDC25A, CDC25B, CDC27, CDC34, CDC40, CDC42, CDC42BPA, CDC42BPG, CDC45, CDC50A, CDC6, CDC7, CDC73,
CDCA2, CDCA3, CDCA5, CDCA7, CDCA8, CDK1, CDK10, CDK11A, CDK12, CDK16, CDK17, CDK2, CDK4, CDK5RAP1, CDK5RAP2, CDK6, CDK7, CDK9, CDKAL1, CDKN1B, CDKN2C, CDS2, CDT1, CDV3, CEBPZ,
CELF1, CEMIP2, CENATAC, CENPA, CENPC, CENPE, CENPF, CENPI, CENPK, CENPL, CENPM, CENPN, CENPT, CENPU, CENPV, CENPX, CEP104, CEP131, CEP152, CEP192, CEP250, CEP290, CEP295, CEP350, CEP43,
CEP44, CEP57, CEP70, CEP83, CEP85, CEP95, CEPT1, CERK, CERS2, CES2, CETN3, CFAP20, CFAP251, CFAP298, CFAP298-TCP10L, CFH, CFL1, CFLAR, CHAF1A, CHAMP1, CHASERR, CHCHD10, CHCHD2, CHD1, CHD1L,
CHD2, CHD3, CHD4, CHD6, CHD8, CHD9, CHEK1, CHERP, CHID1, CHKA, CHKB, CHKB-CPT1B, CHORDC1, CHPT1, CHTF18, CHTF8, CHTOP, CIAO1, CIAO2B, CIAO3, CIAPIN1, CIB1, CIC, CIRBP, CISD1,
CISH, CIT, CIZ1, CKAP2, CKAP5, CKB, CLASP1, CLASP1-AS1, CLASP2, CLASRP, CLCC1, CLCN6, CLCN7, CLEC16A, CLEC18B, CLIC2, CLIP1, CLK1, CLK2, CLK3, CLK4, CLNS1A, CLOCK, CLPTM1L, CLPX,
CLSPN, CLTC, CLTCL1, CLUH, CMAS, CMIP, CMTR1, CMTR2, CNIH4, CNKSR3, CNOT1, CNOT10, CNOT12, CNOT2, CNOT4, CNOT6, CNOT7, CNOT9, CNPY2, CNST, CNTROB, COA1, COASY, COCH, COG1,
COG3, COG4, COG7, COL18A1, COLGALT1, COLGALT2, COMMD3, COMMD3-BMI1, COMMD7, COMT, COP1, COPA, COPB1, COPB2, COPG1, COPS3, COPS6, COPZ1, COQ10A, COQ4, COQ8A, CORO7, CORO7-PAM16, COX19, COX4I1,
COX5B, COX6A1, COX7B, COXFA4, CPAP, CPEB1, CPEB4, CPED1, CPNE1, CPNE7, CPOX, CPSF1, CPSF4, CPSF6, CPSF7, CR1L, CRACR2B, CRAMP1, CRBN, CREB1, CREB3L2, CREBZF, CREG1, CRELD1, CRKL,
CRLF3, CRLS1, CRNDE, CROCCP2, CRTC2, CRY1, CRY2, CS, CSAD, CSAG1, CSE1L, CSK, CSMD1, CSNK1A1, CSNK1D, CSNK1E, CSNK1G1, CSNK1G2, CSNK2A1, CSNK2A2, CSNK2B, CSPP1, CSRNP1, CSTF3, CTC1,
CTCFL, CTDSP1, CTDSP2, CTDSPL2, CTNNAL1, CTNNB1, CTNND1, CTPS1, CTPS2, CTR9, CTSA, CTSB, CTTN, CUL1, CUL2, CUL3, CUL4B, CUL5, CUL7, CUL9, CUTALP, CWC15, CWC22, CWF19L2, CXXC1,
CYB561, CYB5R1, CYB5R3, CYB5R4, CYBA, CYC1, CYP2R1, CYRIB, CYTH1, CYTH2, CZIB, DAGLB, DAP3, DAPK1, DAPK3, DARS2, DAXX, DAZAP1, DAZAP2, DBF4, DCAF10, DCAF13, DCAF15, DCAF17, DCAF4,
DCAF5, DCAF6, DCAF7, DCHS2, DCP2, DCTN2, DCTN4, DCTN5, DCUN1D1, DCUN1D4, DDAH2, DDB1, DDHD2, DDI2, DDIAS, DDIT3, DDR1, DDX1, DDX11, DDX12B, DDX17, DDX18, DDX19A, DDX20, DDX21,
DDX23, DDX24, DDX31, DDX39A, DDX39B, DDX3X, DDX41, DDX42, DDX46, DDX47, DDX49, DDX5, DDX51, DDX52, DDX54, DDX55, DDX56, DDX6, DECR2, DEF6, DEF8, DEK, DENND4A, DENND4B, DENND5A,
DEPDC1, DERL1, DERPC, DFFA, DGAT1, DGCR11, DGCR2, DGCR6L, DGCR8, DGKD, DGKH, DGKQ, DGKZ, DHPS, DHRS11, DHRS2, DHRS3, DHX15, DHX16, DHX30, DHX33, DHX34, DHX35, DHX36, DHX9,
DIAPH1, DIDO1, DIP2A, DKC1, DLD, DLG1, DLG5, DLGAP5, DLK1, DLST, DLX1, DMPK, DMTF1, DMXL1, DMXL2, DNA2, DNAAF3-AS1, DNAAF5, DNAAF9, DNAJA1, DNAJA3, DNAJB11, DNAJB14, DNAJB6, DNAJC10,
DNAJC11, DNAJC16, DNAJC17, DNAJC19, DNAJC2, DNAJC21, DNAJC25, DNAJC25-GNG10, DNAJC4, DNAJC6, DNAJC7, DNAJC8, DNASE1L1, DNHD1, DNM1, DNM2, DNMT1, DNMT3B, DNTTIP2, DOCK11, DOCK2, DOCK8, DOK1, DOLPP1, DONSON,
DOT1L, DPAGT1, DPF2, DPH1, DPH7, DPM1, DPP7, DPP9, DPY19L3, DR1, DRAM2, DRC4, DRC8, DROSHA, DSCC1, DSN1, DSTYK, DTL, DTWD1, DTYMK, DUS1L, DUS2, DUS3L, DUS4L, DUS4L-BCAP29,
DUSP1, DUT, DVL1, DVL3, DXO, DYNC1H1, DYNC1I2, DYNC1LI2, DYNC2I1, DYNC2I2, DYNC2LI1, DYNLT1, DYRK1A, E2F2, E2F3, E2F6, E2F8, E4F1, EBNA1BP2, ECD, ECH1, ECHDC1, ECI1, ECPAS, ECT2,
EDC3, EDC4, EDEM1, EDEM3, EDF1, EDRF1, EED, EEF1A1, EEF1B2, EEF1D, EEF1E1, EEF1E1-BLOC1S5, EEF1G, EEF2, EEF2K, EEIG1, EEIG2, EFTUD2, EGF, EGFL7, EGLN1, EGLN2, EHBP1L1, EHMT2, EI24,
EIF1, EIF1AD, EIF1AX, EIF2AK1, EIF2B1, EIF2B4, EIF2B5, EIF2D, EIF2S2, EIF2S3, EIF3A, EIF3B, EIF3D, EIF3E, EIF3F, EIF3G, EIF3H, EIF3J, EIF3L, EIF3M, EIF4A1, EIF4A2, EIF4A3, EIF4B, EIF4G1,
EIF4G2, EIF4G3, EIF4H, EIF5, EIF5A, EIF5B, EIPR1, ELAPOR2, ELAVL1, ELF1, ELF4, ELK4, ELL2, ELOA, ELOVL1, ELOVL5, ELP1, ELP2, EMC1, EMC1-AS1, EMC3, EMC8, EMD, EME2, EMG1,
EML2, EML3, EML4, EMP3, EMSY, ENGASE, ENO1, ENO2, ENPP3, ENTPD4, ENTPD5, EOGT, EP300, EP400, EP400P1, EPB41, EPB41L4A-AS1, EPC1, EPG5, EPHB4, EPHX2, EPM2AIP1, EPN1, EPOR, EPRS1,
EPS15, EPS8L1, ERBIN, ERCC1, ERCC2, ERCC3, ERCC6, ERCC8, ERGIC1, ERGIC2, ERH, ERI1, ERI3, ERMAP, ERMARD, ERV3-1, ESCO1, ESPL1, ESRRA, ESS2, ESYT1, ESYT2, ETF1, ETFA, ETFB,
ETFDH, ETNK1, ETV4, EVI5, EWSR1, EXD3, EXO1, EXOC1, EXOC3, EXOC5, EXOC6, EXOC7, EXOSC10, EXOSC2, EXOSC7, EXOSC8, EYA3, EZH1, EZH2, EZR, FAAP100, FADS1, FADS3, FAF1, FAF2,
FAH, FAM111A, FAM117A, FAM120A, FAM120B, FAM13A, FAM13B, FAM168B, FAM178B, FAM193A, FAM193B, FAM204A, FAM20B, FAM234A, FAM24B, FAM3C, FAM50A, FAM53C, FAM76A, FAM76B, FAM89B, FAM91A1, FAN1, FANCA, FANCC,
FANCD2, FANCG, FANCI, FANCL, FAR1, FAR2P4, FARSA, FARSB, FASN, FASTK, FASTKD1, FASTKD2, FASTKD4, FAU, FAXDC2, FBH1, FBL, FBRS, FBRSL1, FBXL13, FBXL20, FBXL4, FBXL5, FBXL6, FBXO11,
FBXO17, FBXO38, FBXO42, FBXO44, FBXO5, FBXO7, FBXO9, FBXW2, FBXW7, FBXW8, FCGR2A, FCGR2B, FCGR2C, FCHO1, FCHO2, FDPS, FDXR, FECH, FERMT3, FGFR3, FH, FHIP1B, FHIP2B, FHL3, FHOD1,
FIBP, FIP1L1, FKBP15, FKBP2, FLCN, FLNA, FLNB, FLNC, FLOT1, FLOT2, FLVCR1, FMC1-LUC7L2, FMR1, FNBP4, FNDC3B, FNIP1, FNIP2, FNTA, FOXJ3, FOXK1, FOXL2NB, FOXM1, FOXP1, FOXP4, FOXRED1,
FPGS, FRMD8, FRRS1, FRYL, FSCN1, FTH1, FTL, FTSJ1, FTSJ3, FUBP1, FUBP3, FUCA2, FURIN, FUS, FXR1, FXYD5, FYRD1, FYTTD1, FZR1, G2E3, G3BP1, G3BP2, G6PD, GABBR1, GABPA,
GABPB1, GABPB1-AS1, GABRE, GADD45A, GADD45B, GAK, GALE, GALK2, GALNS, GALNT10, GALNT12, GALNT2, GALT, GANAB, GANC, GAPDH, GAPVD1, GAR1, GARRE1, GARS1, GARS1-DT, GART, GAS5, GATA1, GATA2,
GATAD2A, GATAD2B, GBA2, GBF1, GCC2, GCDH, GCLM, GCN1, GDA, GDI1, GDI2, GDPD5, GEMIN5, GET1, GET1-SH3BGR, GET4, GFI1B, GFPT1, GGA2, GGA3, GGNBP2, GGT7, GHITM, GID8, GIGYF1,
GIPR, GIT1, GK5, GLB1, GLE1, GLO1, GLRX3, GLS, GLUL, GLYR1, GMIP, GMNN, GMPPA, GMPPB, GMPR, GMPR2, GMPS, GNAS, GNB1, GNB1L, GNB2, GNG5, GNL1, GNL2, GNL3,
GNL3L, GNPAT, GNPDA2, GNPTG, GOLGA1, GOLGA2, GOLGA3, GOLGA4, GOPC, GORASP1, GOSR1, GOSR2, GOT2, GPAA1, GPATCH1, GPATCH2L, GPATCH8, GPBP1L1, GPCPD1, GPD2, GPHRA, GPI, GPR107, GPR158, GPR162,
GPS1, GPX4, GRAMD1A, GRAP2, GRB10, GRHPR, GRIN2D, GRINA, GRIPAP1, GRK2, GRK3, GRK6, GRM5, GRPEL2, GRSF1, GS1-600G8.3, GSE1, GSK3A, GSPT1, GSR, GSS, GSTK1, GSTO1, GSTP1, GTF2A2,
GTF2H1, GTF2H3, GTF2H4, GTF2I, GTF2IRD1, GTF3A, GTF3C2, GTF3C2-AS2, GTF3C3, GTF3C5, GTPBP2, GTPBP3, GTPBP4, GTPBP6, GTSF1, GUF1, GULP1, H2AZ1, H2BC15, H3-3A, H3-3B, H4C8, HACD3, HACE1, HADH,
HADHA, HADHB, HAGHL, HARS2, HAUS3, HAUS6, HAUS8, HBBP1, HBD, HBG1, HBG2, HBM, HBQ1, HBS1L, HBZP1, HCFC1, HCN3, HDAC1, HDAC10, HDAC2, HDAC3, HDAC6, HDAC7, HDGF, HDGFL2,
HDHD3, HDHD5, HDLBP, HEATR1, HEATR3, HEATR6, HEBP2, HECTD1, HECTD3, HECTD4, HELLS, HELZ, HEMGN, HEPACAM2, HEPH, HERC1, HERC2, HERC2P9, HERPUD1, HES1, HES4, HEXA, HEXD, HGS, HHEX,
HIKESHI, HINT1, HIP1R, HIPK1, HIRA, HIVEP1, HJURP, HK1, HK2, HLTF, HM13, HMBS, HMGA1, HMGB1, HMGB2, HMGB3, HMGCR, HMGN1, HMGN2, HMGXB3, HMMR, HMX3, HNRNPA1, HNRNPA2B1, HNRNPA3,
HNRNPAB, HNRNPC, HNRNPD, HNRNPDL, HNRNPF, HNRNPH1, HNRNPH3, HNRNPK, HNRNPL, HNRNPLL, HNRNPM, HNRNPR, HNRNPU, HNRNPUL1, HNRNPUL2, HNRNPUL2-BSCL2, HOMEZ, HOOK3, HP1BP3, HPS1, HPS4, HRAS, HS2ST1, HSD3B7, HSDL1,
HSDL2, HSF1, HSF2, HSF4, HSP90AA1, HSP90AB1, HSP90B1, HSPA4, HSPA5, HSPA8, HSPA9, HSPBP1, HSPD1, HSPE1-MOB4, HSPG2, HTRA2, HTT, HUWE1, HYCC1, HYOU1, IARS1, IARS2, IBTK, ICAM5, ICE1,
ICMT, ID2, ID3, IDE, IDH1, IDH3G, IDUA, IFITM1, IFRD1, IFRD2, IFT140, IFT172, IFT25, IGF2BP1, IGF2BP2, IGF2BP3, IGF2R, IGHMBP2, IK, IKBKB, IKZF1, IL17RC, ILF2, ILF3, ILKAP,
ILRUN, IMMP1L, IMMT, IMP4, IMPA1, IMPDH1, IMPDH2, INCENP, INMT-MINDY4, INO80, INO80E, INPP5B, INPP5E, INPPL1, INSIG1, INTS1, INTS10, INTS11, INTS14, INTS15, INTS3, INTS4, INTS6, INTS6L, INTS7,
INTS8, INTU, INVS, IPO11, IPO4, IPO5, IPO7, IPO9, IQCB1, IQCC, IQGAP3, IQSEC1, IREB2, IRF1, IRF3, ISCU, ISG20L2, ISL2, IST1, ISYNA1, ITCH, ITFG2, ITGA2B, ITGA5, ITGB1,
ITGB1BP1, ITGB3BP, ITM2B, ITPA, ITPR1, ITPR3, ITPRID2, IVD, IVNS1ABP, IWS1, JADE1, JAG2, JAK1, JAK2, JARID2, JMJD1C, JMJD6, JMJD7, JMJD7-PLA2G4B, JPT1, JUP, KANSL1, KANSL2, KANSL3, KAT2A,
KAT2B, KAT6A, KAT7, KAT8, KATNA1, KATNB1, KATNBL1, KBTBD11-OT1, KCMF1, KCNAB2, KCNC3, KCNH2, KCNIP2, KCNK5, KCNN4, KCNQ4, KCTD15, KCTD20, KCTD3, KCTD9, KDELR1, KDELR2, KDM1A, KDM1B, KDM2A,
KDM2B, KDM3A, KDM3B, KDM4A, KDM4B, KDM5A, KDM5B, KDM5C, KDM6A, KDM7A, KEAP1, KEL, KHDC4, KHDRBS1, KHSRP, KIAA0232, KIAA0319L, KIAA1586, KIF11, KIF13A, KIF14, KIF15, KIF18A, KIF18B, KIF1B,
KIF1C, KIF20A, KIF20B, KIF22, KIF23, KIF2A, KIF2C, KIF5A, KIF5B, KIF9-AS1, KIFC2, KIFC3, KIZ, KLC1, KLF10, KLF11, KLF3, KLHDC10, KLHDC4, KLHL12, KLHL17, KLHL18, KLHL22, KMT2A, KMT2B,
KMT2C, KMT2D, KMT2E, KMT5A, KMT5B, KMT5C, KNL1, KNOP1, KNTC1, KPNA2, KPNA4, KPNA5, KPNA6, KPNB1, KRABD3, KRI1, KRR1, KRT18, KRTCAP2, KSR1, KTN1, KXD1, KYAT1, KYAT3, L3HYPDH,
LAMA5, LAMB1, LAMP2, LAMTOR1, LAMTOR4, LAMTOR5-AS1, LAPTM4A, LAPTM4B, LARP1, LARP4, LARP4B, LARS1, LARS2, LAS1L, LATS1, LBHD1, LBR, LCAT, LCP1, LCP2, LDB1, LDHA, LDLR, LDLRAP1, LDOC1,
LEMD2, LEPR, LEPROT, LGALS8, LGR4, LIAS, LIG1, LIG3, LILRP1, LIMD1-AS1, LIME1, LIMK2, LIN37, LIN7B, LIN9, LINC00383, LINC00412, LINC00467, LINC01089, LINC01203, LINC01237, LINC01355, LINC02109, LINC02754, LLPH,
LMAN1, LMBR1, LMBR1L, LMF2, LMLN, LMNA, LMNB1, LMNB2, LMNTD2-AS1, LMO2, LNPK, LONP1, LONP2, LONRF3, LPCAT4, LPIN1, LPIN3, LRBA, LRCH2, LRCH3, LRCH4, LRIG2, LRP5, LRP6, LRP8,
LRPPRC, LRRC41, LRRC45, LRRC47, LRRC59, LRRC61, LRRFIP1, LRRFIP2, LRSAM1, LSM14B, LSM8, LSS, LTAP1, LTBP3, LTBP4, LTN1, LUC7L, LUC7L2, LY6G5B, LYAR, LYL1, LYPLA1, LYPLA2, LZTR1, M6PR,
MACF1, MACO1, MACROH2A1, MAD1L1, MAD2L2, MADD, MAEA, MAF1, MAFG, MAGEB17-AS1, MAGEC1, MAGED2, MAGI1, MALAT1, MAMDC4, MAN1A1, MAN1B1, MAN2A1, MAN2A2, MAN2C1, MANBA, MAP1LC3B, MAP2K2, MAP2K7, MAP3K10,
MAP3K11, MAP3K2, MAP3K4, MAP3K5, MAP3K6, MAP3K7, MAP3K8, MAP4K2, MAP4K3, MAP4K5, MAP7D1, MAPDA, MAPK12, MAPK15, MAPK1IP1L, MAPK6, MAPK8, MAPK8IP3, MAPKAPK2, MAPKAPK5, MAPRE2, MAPRE3, MARCHF5, MARCHF6, MARCHF7,
MARCHF8, MARF1, MARK2, MARK3, MARK4, MARS1, MAST2, MAST3, MAT2A, MATCAP1, MATK, MATR3, MAU2, MAZ, MBD1, MBD4, MBNL1, MBNL2, MBOAT1, MBOAT2, MBOAT7, MBTD1, MBTPS1, MCCC2, MCM10,
MCM2, MCM3, MCM3AP, MCM4, MCM5, MCM7, MCM8, MCTS2, MDC1, MDH1, MDK, MDM2, MDN1, ME2, MEAF6, MECR, MED1, MED10, MED13, MED13L, MED14, MED15, MED16, MED17, MED23,
MED24, MED25, MED28, MED6, MEF2B, MEF2D, MEIOB, MEIS2, MELK, MELTF-AS1, MEN1, METAP1, METTL17, METTL26, METTL2A, METTL2B, METTL3, METTL4, METTL5, METTL9, MFF, MFGE8, MFN1, MFN2, MFSD1,
MFSD11, MFSD8, MGA, MGAT4B, MGME1, MGRN1, MHENCR, MIA3, MIB2, MICAL2, MICAL3, MICALL2, MICOS10, MICOS10-NBL1, MICU1, MIDEAS, MIDN, MIER1, MIER2, MIER3, MIGA2, MIIP, MIMS1, MINDY3, MINDY4,
MIR106B, MIR126, MIR144, MIR17, MIR17HG, MIR210, MIR210HG, MIR223HG, MIR3064, MIR33B, MIR3667HG, MIR3916, MIR3936HG, MIR3940, MIR4639, MIR4732, MIR4761, MIR6515, MIR6824, MIR6834, MIR6850, MIR6851, MIR93, MIR937, MIR939,
MIS18BP1, MISO1, MITD1, MIX23, MKI67, MKLN1, MKNK2, MKRN1, MKRN2, MKS1, MLF2, MLH1, MLLT1, MLLT10, MLLT6, MLST8, MLX, MLXIP, MMADHC, MMP17, MMS19, MMS22L, MMUT, MNAT1, MND1,
MNMIP1, MOB1A, MOB1B, MOB4, MOCOS, MON1B, MON2, MORC3, MORF4L1, MOV10, MPC1, MPDU1, MPHOSPH10, MPHOSPH8, MPHOSPH9, MPI, MPP1, MPV17, MRE11, MRM1, MRNIP, MROH1, MROH7-TTC4, MRPL12, MRPL15,
MRPL16, MRPL17, MRPL2, MRPL20, MRPL28, MRPL3, MRPL32, MRPL34, MRPL38, MRPL42, MRPL48, MRPL52, MRPL55, MRPS17, MRPS18A, MRPS2, MRPS25, MRPS26, MRPS27, MRPS30, MRPS31, MRPS35, MRPS5, MRPS6, MRPS7,
MRPS9, MRRF, MRS2, MRTO4, MS4A3, MSH5, MSH5-SAPCD1, MSL1, MSTO1, MSTO2P, MTA1, MTA2, MTCH1, MTCH2, MTCL2, MTERF2, MTERF3, MTF2, MTFMT, MTFR2, MTG1, MTG2, MTHFD1, MTHFD2L, MTHFR,
MTIF2, MTMR14, MTMR3, MTMR4, MTMR6, MTO1, MTOR, MTPN, MTR, MTREX, MTRR, MTSS2, MTX2, MUL1, MUS81, MVD, MXD3, MXRA8, MYB, MYBBP1A, MYBL2, MYC, MYD88, MYH10, MYL12A,
MYL4, MYL6, MYL6B, MYLIP, MYNN, MYO18A, MYO18B, MYO19, MYO1D, MYO9B, MYSM1, NAA10, NAA15, NAA16, NAA25, NAA35, NAA40, NABP1, NACA, NADK, NADK2, NADSYN1, NAE1, NAGK, NAMPT,
NAP1L1, NAP1L4, NAPB, NAPG, NAPRT, NARF, NARS1, NASP, NAT10, NAT9, NAXD, NAXE, NBAS, NBEAL2, NBL1, NCAM2, NCAPD2, NCAPD3, NCAPG, NCAPG2, NCAPH2, NCBP1, NCBP3, NCKAP1, NCLN
